Set: Azoospermia MP:0005159
Species: Mus musculus
Database: Enrichr library MGI Mammalian Phenotype Level 4 2024
Set type: genes associated with a phenotype
Resource: http://www.informatics.jax.org/

Genes (191):
Acvr2a, Adad2, Adrm1, Aff4, Agps, Agtpbp1, Ak7, Akap9, Apaf1, Ar, Atm, Bax, Bcl2l2, Boll, Brca1, Brca2, Brd7, Brdt, Brme1, Bsg, Btbd18, C14ORF39, C1ORF146, C3ORF62, Ccdc42,
Ccnb1ip1, Cdk2, Cdk4, Cep250, Cep63, CGB1, Cib1, Cks2, Clcn2, Cldn11, Clpp, Cpsf6, Cul4a, Dhh, Dmc1, Dmrtc2, Dnmt3l, Ehd1, Eif4g3, Etv5, Faap100, Fads2, Fancd2, Fanci, Fancm,
Fbxo43, Fkbp6, Foxp3, Gal3st1, Ggnbp2, Gja1, Gmnc, Gnpat, Golga3, Gpat2, Gtf2a1, Hcn2, Hmga1, Hmga2, Hormad1, Hormad2, Hoxa10, Hoxa11, Hsf2bp, Hsp90aa1, Hspbp1, Ift56, Ikbkg, Insl6, Ip6k1,
Iqcg, Jam3, Kcnj6, Kctd19, Kiss1, Kiss1r, Kit, Kitl, Kl, Lhx3, Lipe, Lmna, Lmtk2, Mad2l2, Majin, Map2, Mcm8, Mei1, Mei4, Meig1, Meiob, Meioc, Meiosin, Mlh1, Mlh3,
Mgat2, Morc1, MORC2, Mov10l1, Msh4, Msh5, Mybl1, Nanos2, Nanos3, Nhlh2, Nkapl, Nme5, Nupr1, Odad3, P2rx1, Pafah1b1, Pank2, Patz1, Pik3cb, Pin1, Piwil1, Piwil2, Poc1a, Polg, Pramex1,
Prdm1, PRDM7, Prokr2, Psmc3ip, Rad21l, Ranbp1, Ranbp9, Rbm5, Rbmxl2, Rec8, Rfx2, Rhbdf2, Rnf17, Rnf8, Rpl10l, Rxfp1, Rxfp2, Safb, Sbf1, Scaper, Scmh1, Scml2, Setx, SIAH1, Six5,
Slc12a2, Slc19a2, Slc4a2, Smc1b, Sox30, Spast, Spata22, Spmap2, Spo11, Stag3, Stra8, Stx2, Sun1, Syce1, Syce3, Sycp1, Sycp2, Sycp3, Tafazzin, Tasp1, Tbpl1, Tcfl5, Tdrd1, Tdrd12, Tdrd6,
Tdrd9, Tdrkh, Terb1, Tesmin, Tex19.1, Top6bl, Topaz1, Tsc22d3, Vrk1, Wt1, Ybx2, Ythdc2, Zbtb16, Zcwpw1, Zfp541, Zfp628
